# protein disulfide isomerase activity

Organism: Rattus norvegicus
Source: Gene Ontology annotations
Aspect: molecular function
Evidence codes: IBA biological aspect of ancestor; IDA direct assay; IEA electronic annotation; IMP mutant phenotype; ISO sequence orthology; ISS sequence or structural similarity

Catalysis of the rearrangement of both intrachain and interchain disulfide bonds in proteins.

Genes annotated directly (12):
- Creld1 (CRELD disulfide isomerase 1): enables, IEA; ISS
- Pdia6 (protein disulfide isomerase family A, member 6): enables, IEA; ISS; ISO
- Qsox1 (quiescin sulfhydryl oxidase 1): enables, ISS; IBA; IEA; ISO
- Creld2 (CRELD disulfide isomerase 2): enables, IEA; ISS
- Gpx8 (glutathione peroxidase 8): enables, IEA
- Gpx7 (glutathione peroxidase 7): enables, IEA
- Pdia4 (protein disulfide isomerase family A, member 4): enables, IDA PMID:22665516; IDA PMID:8477750; IEA; ISS; 2 more
- Pdia3 (protein disulfide isomerase family A, member 3): enables, IEA; ISS; IBA; ISO
- Erp44 (endoplasmic reticulum protein 44): enables, ISO
- P4hb (prolyl 4-hydroxylase subunit beta): enables, IMP PMID:2841089; IEA; ISS; IBA; 1 more
- Pdia5 (protein disulfide isomerase family A, member 5): enables, IEA; IBA; ISO
- Txndc2 (thioredoxin domain containing 2): enables, ISO

Genes annotated directly: enables, IEA; ISO (6):
Pdilt Itgb3 Tmx3 Txndc5 Enox1 Tmx1

Shown not to apply (2):
- Erp27 (endoplasmic reticulum protein 27): enables, IBA
- Pdia2 (protein disulfide isomerase family A, member 2): enables, IBA

Identifier: GO:0003756
Synonyms: disulphide bond formation; protein disulfide-isomerase; protein disulphide isomerase activity; protein thiol-disulfide exchange; protein thiol-disulphide exchange
Parent terms: is a intramolecular oxidoreductase activity, transposing S-S bonds; is a catalytic activity, acting on a protein
